regulation of chromatin assembly (GO:0010847)
Drosophila melanogaster, FlyEnrichr library GO Biological Process GeneRIF Predicted zscore

Set type: genes predicted for the term from their co-expression with genes already linked to it

Genes (13):
- BubR1 (Bub1-related kinase)
- Klp61F (Kinesin-like protein at 61F)
- Ge-1 (Ge-1)
- Vang (Van Gogh)
- koi (klaroid)
- sti (sticky)
- pav (pavarotti)
- hyx (hyrax)
- Spc105R (Spc105-related)
- emb (embargoed)
- E2f1 (E2F transcription factor 1)
- Nup154 (Nucleoporin 154kD)
- sqd (squid)
